Structure: neural crest cell
Species: Danio rerio
Database: Alliance of Genome Resources curated wild-type expression
Description: A cell of the neural crest. The neural crest is a strip of specialized ectoderm, the neural plate border, which flanks each side of the embryonic neural plate. Neural crest cells are multipotent. Premigratory neural crest cells are found at the neural plate boarder, some of which will undergo ectomesenchymal transition and delamination to form migratory neural crest cells. Most of the cranial and all of the spinal sensory ganglion cells arise by differentiation of neural crest cells.
Identifier: ZFA:0009165
Synonyms: neural crest cells
Parent terms: is a anatomical entity; is a embryonic cell; part of neural crest
Child terms with annotated genes: premigratory neural crest cell (4); cranial neural crest cell (41); trunk neural crest cell (12)
Aspect: zebrafish anatomy

Genes expressed here (76):
- tncb (tenascin Cb): (Pharyngula:Prim-5, RNA in situ) PMID:16110513
- wnt5a (wingless-type MMTV integration site family, member 5a): (Pharyngula:Prim-5, RNA in situ) PMID:22887593
- rarga (retinoic acid receptor gamma a): (Pharyngula:Prim-5, RNA in situ) PMID:16455309
- id2a (inhibitor of DNA binding 2a): (Segmentation:26+ somites, RNA in situ) PMID:16252281
- trpm1b (transient receptor potential cation channel, subfamily M, member 1b): (Pharyngula:Prim-5, RNA in situ) PMID:23908157
- pax3a (paired box 3a): (Pharyngula:Prim-5, RNA in situ) PMID:17094960; (Segmentation:1-4 somites, RNA in situ) PMID:20685732
- hhip (hedgehog interacting protein): (Pharyngula:Prim-5, RNA in situ) PMID:16765934
- rab38a (RAB38a, member RAS oncogene family): (Pharyngula:Prim-5, RNA in situ) PMID:26818140
- hoxa2b (homeobox A2b): (Pharyngula:Prim-5, RNA in situ) PMID:22887593
- tfap2e (transcription factor AP-2 epsilon): (Pharyngula:Prim-5, RNA in situ) PMID:20862309
- tfec (transcription factor EC): (Segmentation:20-25 somites, RNA in situ) PMID:21932325; (Segmentation:26+ somites, RNA in situ) PMID:21932325; 3 more
- dct (dopachrome tautomerase): (Pharyngula:Prim-5, RNA in situ) PMID:22562198; (Pharyngula:Prim-5, RNA in situ) PMID:11684650
- jag1b (jagged canonical Notch ligand 1b): (Pharyngula:Prim-25, RNA in situ) PMID:27058748
- msx1b (muscle segment homeobox 1b): (Pharyngula:Prim-5, RNA in situ) PMID:33680101
- pax7b (paired box 7b): (Pharyngula:Prim-5, RNA in situ) PMID:18417109
- cdx4 (caudal type homeobox 4): (Segmentation:10-13 somites, RNA in situ) PMID:34389276; (Segmentation:5-9 somites, RNA in situ) PMID:34389276
- bace2 (beta-secretase 2): (Pharyngula:Prim-5, RNA in situ) PMID:34136475
- dlx2a (distal-less homeobox 2a): (Segmentation:10-13 somites, RNA in situ) PMID:19638309; (Pharyngula:Prim-5, RNA in situ) PMID:18191121; 15 more
- kita (KIT proto-oncogene, receptor tyrosine kinase a): (Pharyngula:Prim-5, RNA in situ) PMID:11684650; (Pharyngula:Prim-5, RNA in situ) PMID:10393121; 1 more
- rpe65b (retinoid isomerohydrolase RPE65 b): (Segmentation:20-25 somites, RNA in situ) PMID:17868371
- dacha (dachshund a): (Pharyngula:Prim-5, RNA in situ) PMID:11850192
- mafba (MAF bZIP transcription factor Ba): (Pharyngula:Prim-5, RNA in situ) PMID:15970334
- dachc (dachshund c): (Pharyngula:Prim-5, RNA in situ) PMID:11850192; (Segmentation:20-25 somites, RNA in situ) PMID:11850192
- meis3 (myeloid ecotropic viral integration site 3): (Pharyngula:Prim-25, RNA in situ) PMID:26354419
- snai1b (snail family zinc finger 1b): (Pharyngula:Prim-5, RNA in situ) PMID:18058915; (Pharyngula:Prim-5, RNA in situ) PMID:22887593; 5 more
- hoxb3a (homeobox B3a): (Segmentation:10-13 somites, RNA in situ) PMID:16631154
- trpm3 (transient receptor potential cation channel, subfamily M, member 3): (Pharyngula:Prim-5, RNA in situ) PMID:23908157
- etv4 (ETS variant transcription factor 4): (Segmentation:14-19 somites, RNA in situ) PMID:9671318; (Segmentation:26+ somites, RNA in situ) PMID:9671318
- cax1 (cation/H+ exchanger protein 1): (Pharyngula:Prim-5, RNA in situ) PMID:20578725
- lef1 (lymphoid enhancer binding factor 1): (Segmentation:5-9 somites, RNA in situ) PMID:10446273; (Segmentation:14-19 somites, RNA in situ) PMID:10446273
- kitlga (kit ligand a): (Pharyngula:Prim-5, RNA in situ) PMID:23364329
- sema3d (sema domain, immunoglobulin domain (Ig), short basic domain, secreted, (semaphorin) 3D): (Segmentation:10-13 somites, RNA in situ) PMID:16971468; (Segmentation:1-4 somites, RNA in situ) PMID:16971468; 1 more
- nr2f1b (nuclear receptor subfamily 2, group F, member 1b): (Pharyngula:Prim-5, RNA in situ) PMID:22836912
- hoxb1a (homeobox B1a): (Pharyngula:Prim-5, RNA in situ) PMID:15970334
- csf1ra (colony stimulating factor 1 receptor, a): (Segmentation:26+ somites, RNA in situ) PMID:22493295; (Pharyngula:Prim-5, RNA in situ) PMID:27053658; 2 more
- atp11a (ATPase phospholipid transporting 11A): (Pharyngula:Prim-5, RNA in situ) PMID:32344036
- atoh8 (atonal bHLH transcription factor 8): (Segmentation:20-25 somites, RNA in situ) PMID:20532172; (Pharyngula:Prim-5, RNA in situ) PMID:20532172
- lats2 (large tumor suppressor kinase 2): (Segmentation:1-4 somites, RNA in situ) PMID:19842174; (Segmentation:14-19 somites, RNA in situ) PMID:19842174
- dlx2b (distal-less homeobox 2b): (Pharyngula:Prim-5, RNA in situ) PMID:22887593
- id3 (inhibitor of DNA binding 3): (Pharyngula:Prim-5, RNA in situ) PMID:19425111
- mitfa (melanocyte inducing transcription factor a): (Pharyngula:Prim-5, RT-PCR) PMID:31868592; (Pharyngula:Prim-5, RNA in situ) PMID:17895999; 8 more
- cdh6 (cadherin 6): (Segmentation:5-9 somites, RNA in situ) PMID:16258934
- tfap2a (transcription factor AP-2 alpha): (Segmentation:14-19 somites, RNA in situ) PMID:24915580; (Segmentation:1-4 somites, RNA in situ) PMID:32098766; 2 more
- sox9b (SRY-box transcription factor 9b): (Segmentation:5-9 somites, RNA in situ) PMID:19439494; (Pharyngula:Prim-5, RNA in situ) PMID:22887593; 1 more
- tgfb3 (transforming growth factor, beta 3): (Segmentation:14-19 somites, RNA in situ) PMID:20406684; (Segmentation:20-25 somites, RNA in situ) PMID:20406684; 2 more
- pax7a (paired box 7a): (Pharyngula:Prim-5, RNA in situ) PMID:17094960; (Pharyngula:Prim-5, immunohistochemistry) PMID:17046741
- rab32a (RAB32a, member RAS oncogene family): (Pharyngula:Prim-5, RNA in situ) PMID:26818140
- dlx3b (distal-less homeobox 3b): (Pharyngula:Prim-5, RNA in situ) PMID:33680101
- nes (nestin): (Segmentation:14-19 somites, RNA in situ) PMID:17651502
- foxd3 (forkhead box D3): (Segmentation:20-25 somites, RNA in situ) PMID:24173803; (Segmentation:1-4 somites, RNA in situ) PMID:18191121; 37 more
- lratb.1 (lecithin retinol acyltransferase b, tandem duplicate 1): (Segmentation:5-9 somites, RNA in situ) PMID:17098734; (Segmentation:14-19 somites, RNA in situ) PMID:17098734; 1 more
- fscn1a (fascin actin-bundling protein 1a): (Segmentation:10-13 somites, RNA in situ) PMID:27545838
- cited4b (Cbp/p300 interacting transactivator with ED-rich tail 4b): (Pharyngula:Prim-5, RNA in situ) PMID:23789100
- pnp4a (purine nucleoside phosphorylase 4a): (Pharyngula:Prim-5, RNA in situ) PMID:20460180
- lbh (LBH regulator of WNT signaling pathway): (Pharyngula:Prim-25, RNA in situ) PMID:25234704
- egr2b (early growth response 2b): (Segmentation:14-19 somites, RNA in situ) PMID:18467084; (Segmentation:14-19 somites, RNA in situ) PMID:18234725
- gjb8 (gap junction protein beta 8): (Pharyngula:Prim-5, RNA in situ) PMID:35325106
- xdh (xanthine dehydrogenase): (Pharyngula:Prim-5, RNA in situ) PMID:27053658
- rnf41 (ring finger protein 41): (Pharyngula:Prim-5, RNA in situ) PMID:21596016
- ebf2 (EBF transcription factor 2): (Segmentation:14-19 somites, RNA in situ) PMID:9784615
- pdgfrb (platelet-derived growth factor receptor, beta polypeptide): (Segmentation:20-25 somites, RNA in situ) PMID:25250569
- sox10 (SRY-box transcription factor 10): (Pharyngula:Prim-5, RNA in situ) PMID:11684650; (Pharyngula:Prim-5, RNA in situ) PMID:20463035; 34 more
- snai2 (snail family zinc finger 2): (Segmentation:1-4 somites, RNA in situ) PMID:27418670
- tgfbi (transforming growth factor, beta-induced): (Pharyngula:Prim-5, RNA in situ) PMID:19097068
- twist1b (twist family bHLH transcription factor 1b): (Segmentation:5-9 somites, RNA in situ) PMID:19565261; (Segmentation:1-4 somites, RNA in situ) PMID:19565261; 1 more
- sod2 (superoxide dismutase 2, mitochondrial): (Pharyngula:Prim-25, RNA in situ) PMID:28681995
- gdf6a (growth differentiation factor 6a): (Segmentation:5-9 somites, RNA in situ) PMID:10415343; (Segmentation:10-13 somites, RNA in situ) PMID:10415343; 2 more
- neurog1 (neurogenin 1): (Pharyngula:Prim-5, RNA in situ) PMID:33680101
- msx3 (muscle segment homeobox 3): (Segmentation:10-13 somites, RNA in situ) PMID:10415343; (Segmentation:5-9 somites, RNA in situ) PMID:10415343
- raraa (retinoic acid receptor, alpha a): (Pharyngula:Prim-5, RNA in situ) PMID:16455309
- crestin (crestin): (Segmentation:10-13 somites, RNA in situ) PMID:20178782; (Segmentation:10-13 somites, RNA in situ) PMID:23201575; 35 more
- nr2f2 (nuclear receptor subfamily 2, group F, member 2): (Segmentation:10-13 somites, RNA in situ) PMID:22836912
- sox9a (SRY-box transcription factor 9a): (Segmentation:5-9 somites, RNA in situ) PMID:31492028; (Segmentation:1-4 somites, RNA in situ) PMID:27418670
- mef2ca (myocyte enhancer factor 2ca): (Pharyngula:Prim-5, RNA-seq) PMID:36134886
- st3gal4 (ST3 beta-galactoside alpha-2,3-sialyltransferase 4): (Segmentation:14-19 somites, RNA in situ) PMID:25534026
- pdgfra (platelet-derived growth factor receptor, alpha polypeptide): (Segmentation:20-25 somites, RNA in situ) PMID:25250569; (Segmentation:10-13 somites, RNA in situ) PMID:28098558; 1 more

Further genes annotated to more specific terms (26):
- aox5 (aldehyde oxidase 5)
- cdh1 (cadherin 1, type 1, E-cadherin (epithelial))
- chrna4b (cholinergic receptor, nicotinic, alpha 4b)
- dact3a (dishevelled binding antagonist of beta catenin 3a)
- efnb2a (ephrin B2a)
- foxi1 (forkhead box i1)
- gch2 (GTP cyclohydrolase 2)
- hand2 (heart and neural crest derivatives expressed 2)
- hdac4 (histone deacetylase 4)
- hes4 (hes family bHLH transcription factor 4)
- hoxb2a (homeobox B2a)
- irx1b (iroquois homeobox 1b)
- irx7 (iroquois homeobox 7)
- itga5 (integrin subunit alpha 5)
- nf2a (NF2, moesin-ezrin-radixin like (MERLIN) tumor suppressor a)
- nf2b (NF2, moesin-ezrin-radixin like (MERLIN) tumor suppressor b)
- nr2f5 (nuclear receptor subfamily 2, group F, member 5)
- nrp1a (neuropilin 1a)
- nrp1b (neuropilin 1b)
- nrp2a (neuropilin 2a)
- nrp2b (neuropilin 2b)
- rgs2 (regulator of G protein signaling 2)
- sumo1 (small ubiquitin like modifier 1)
- sumo2b (small ubiquitin like modifier 2b)
- sumo3a (small ubiquitin like modifier 3a)
- twist1a (twist family bHLH transcription factor 1a)
